congenital adrenal insufficiency
Danio rerio, Alliance of Genome Resources disease annotations

An adrenal gland disease that is characterized by cortisol deficiency, hypoaldosteronism and excessive or insufficient sex hormones, has material basis in the mutation in the gene for 21-hydroxylase, 11beta-hydroxylase, 3beta-hydroxysteroid, 17alpha-hydroxylase or 20,22-desmolase.

Identifier: DOID:0050546
Synonyms: congenital adrenal insufficiency, with 46,XY sex reversal; CONGENITAL ADRENAL INSUFFICIENCY WITH 46, XY SEX REVERSAL OR 46,XY DISORDER OF SEX DEVELOPMENT-ADRENAL INSUFFICIENCY DUE TO CYP11A1 DEFICIENCY; congenital adrenal insufficiency, with 46,XY sex reversal, partial or complete; CYP11A1-RELATED CONDITION; P450scc deficiency
Parent terms: is a autosomal dominant disease; is a autosomal recessive disease; is a physical disorder; is a 46,XY complete gonadal dysgenesis; is a Adrenal Insufficiency
Evidence codes: IEA electronic annotation

Associated genes (2):
- cyp11a1.2 (cytochrome P450 family 11 subfamily A member 1, tandem duplicate 2): implicated via orthology, IEA based on CYP11A1 (Hsa)
- cyp11a1.1 (cytochrome P450 family 11 subfamily A member 1, tandem duplicate 1): implicated via orthology, IEA based on CYP11A1 (Hsa)
